Organism: Rattus norvegicus
Source: Rat Genome Database disease ontology annotations
Evidence codes: ISO sequence orthology

Genes annotated directly (1):
- Dock2 (dedicator of cytokinesis 2): ISO from OMIM; ISO from ClinVar PMID:16199547

Disease: immunodeficiency 40
A combined T cell and B cell immunodeficiency characterized by reduced T-cell number and function, with variable defects in B-cell and NK-cell function resulting in onset in early childhood of invasive bacterial and viral infections that has material basis in homozygous or compound heterozygous mutation in the DOCK2 gene on chromosome 5q35.1.
Identifier: DOID:0111951
Synonyms: DOCK2 deficiency; IMD40
Parent terms: is a autosomal recessive disease; is a combined T cell and B cell immunodeficiency
